# SOX4 29892750 ChIP-Seq EML Mouse BoneMarrow

Organism: Mus musculus
Source: Enrichr library ChEA 2022
Set type: target genes near binding peaks of a transcription factor in ChIP experiments
Resource: https://maayanlab.cloud/chea3/

Genes (142):
Ppm1b, Cstf3, Npas2, Neu1, Acot2, Nr2c1, Srm, Fahd2a, Capn11, Ifna7, Kif1a, Tslp, Gipc2, Meox1, Gramd1c, Necap1, Bmpr1b, Tspan12, Rab27a, Tmem200a, Pkd2l1, Trim55, Gemin6, Cnp, Slc13a4,
Srsf1, Accsl, Pdgfd, Dlat, Kif2c, Gga2, Simc1, Pld1, Efna3, Il18bp, Lrp1, Adcy10, Spidr, Rab23, Actb, Spata16, Gpx1, Tnpo3, Ctnnbl1, Cbx7, Maf, Eif3b, Parl, Ushbp1, Lair1,
Ccdc185, Esr1, Plpp1, Nob1, Rab11b, Smagp, Mex3d, Gapvd1, Septin3, Btaf1, Grip1, Ercc5, Myo1g, Timm21, Insr, Slc35a3, Galk1, Scrg1, Smurf2, Lingo4, Got1l1, Tpst2, Mrps15, Pcolce2, Emc7,
Mical3, Rimbp3, Nabp2, Gsr, Drc4, Abo, Fgl1, Rpl21, Ep400, Eef2k, Asrgl1, Trpv2, Ttc38, Bnc1, Cd79a, Rora, Sgk3, Sntb2, Kcnk12, Kcnt2, Rock2, Slc38a7, Ric8b, Meiob, Glyatl3,
Cfp, Irf4, Zyg11a, Nedd4l, Tulp1, Tnpo2, Tfap4, Pithd1, Sp5, Gstt2, Rnf6, Lmtk3, Tulp2, Tef, Ccdc9, Ptrhd1, Itgb2, Strada, Dnajc6, Nsun5, Rfwd3, Rpl23a, Galr2, Zgpat, Glrx2,
Snph, Ddi2, Tll1, Dpep3, Ncf2, Pgpep1, Mad2l1, Per3, Pcdhga8, Rpl22, Celf2, Gpr35, Mroh7, Mrpl24, Samd10, Kcnj8, Rsph14

Study: PMID:29892750
